Set: Decreased Inflammatory Response MP:0001876
Species: Mus musculus
Database: Enrichr library MGI Mammalian Phenotype Level 4 2024
Set type: genes associated with a phenotype
Resource: http://www.informatics.jax.org/

Genes (92):
Abcc1 Aimp1 Alox5 Alox5ap Aoc3 Bcl2a1a Casp3 Ccdc92 CCL13 Ccl4 Ccr2 Ccr5 Ccr6 Cd226 Cd33 Cebpd Cers6 Cmtm4 Crh Cx3cl1 Cx3cr1 Cxcl9 Egr1 F2r F2rl1
Fcer1g FCGR1A Gsn Hrh1 Icosl Ifng Il13 Il17ra Il17rb Il17rc Il1b Il33 Il4 Il6 Itgb2 Jmjd8 Kif1c Kit Klk6 Leprot Loxl2 Mep1b Mlkl Mmp19 Mmp2
Mmp9 Mpo Mtfmt Mxra8 Myd88 Mydgf Ndrg2 Nek7 Nlrc4 Nos1 Nos2 Nr2c2 Parp1 Pik3cd Pik3cg Pla2g10 Plau Plin2 Prkar1b Prkcg Ptafr Ptgdr2 Ptges Ptgs1 Pycard
Rag1 Retnlb Riox2 Ripk3 Zfp36 Slc37a4 Syk Tacr1 Tbxas1 Tlr2 Tlr3 Tlr9 Tnf Tnfrsf1a Tradd Trap1 Trpm2
